Organism: Homo sapiens
Source: ChEA3 tissue library, skin
Content: genes co-expressed with the factor in samples of this tissue

Co-expressed genes (300):
IFITM3, ERGIC3, CASP1, MGST3, SERF2, STAT2, TMEM219, RP11-977G19.10, NSMCE1, GSTK1, MPV17, ATRAID, TMEM258, ATP6V1F, TMEM208, DHRS3, FTLP3, B9D1, PSMB8, COX5B, WDR83OS, RPS16P9, BEX3, UBE2L6, CNP,
DAMA-236L13.20, RP13-93L13.2, TMEM179B, MRPL53, PNKD, COX4I1, FTL, TMEM242, SVBP, RP11-226L15.1, DAD1, TMEM205, TMEM256, BLOC1S1, RPS19, TMEM98, CLUL1, SMIM26, RP11-553P9.1, GSTT1, COX6A1, SEC22B, RP11-467I20.3, TRAPPC2L, SSR2,
VPS28, IFITM2, LAMTOR1, EDEM2, CTD-2063L20.1, AKR1A1, SSR4, NDUFA13, MRPL43, LAMTOR2, FAM86JP, CTD-2046J7.1, PSME2, AC018738.2, RP11-69L16.5, CTD-2192J16.15, NDUFAF3, CIAO2B, AGTRAP, SF3B5, COMMD1, CETN2, CD63, NDUFA2, NME3,
PIP4K2A, EEF1A1P36, NDUFB8, RNASEK-C17orf49, NBDY, FKBP1C, RPL3P12, RPP21, RNASEK, BDH2, RP11-555K12.2, ORAI3, BACC1, PSME1, RPL7P56, ETHE1, VAMP5, EEF1A1P28, RP11-439L8.2, RP11-278L15.6, TMEM53, PSMB9, EIF2B2, MRPS21, PRDX2,
EEF1A1P2, IAH1, COMMD9, RP11-644F5.15, RPL3P1, RPL3P3, IFT52, EEF1A1P8, EEF1A1P14, TMEM216, RPL3P7, RP11-346C16.4, SDF2, APOBEC3C, CHP1, RPL7P50, FAM32A, RP13-585F24.1, IFI35, RPL15P2, PRDX5, RP11-288E14.2, RPSAP63, LAMTOR4, OTUB1,
COX14, RTL8A, HMGCL, LYL1, GPX4, OST4, MRPS24, RP4-725G10.3, RP11-778D9.4, ATP5MC2, JAK3, POLR2I, SMIM29, RPL21P7, EIF1B, NDUFC2-KCTD14, AC245100.1, EEF1A1P29, SRP14, EEF1A1P38, BSCL2, GAPDHP38, PSMG2, ANXA2P2, ACTG1P11,
ACTG1P2, UQCR11, ACTG1P1, SH3BGRL3, CCDC51, CHMP4A, RP11-389O22.4, TXN2, S100A6, FTLP14, URGCP-MRPS24, RTF2, UQCC2, ST6GALNAC4, RPS4Y1, TMEM14C, COA4, NDUFB10, NTPCR, TPI1, EEF1DP1, PSMB10, ECE2, RP11-364M6.1, MDH1,
RBM4, RPL7P47, SNU13, RP11-111F16.2, RP11-302I18.1, NDUFB9, AC024592.12, WI2-1896O14.1, KIZ, RPL15P3, RP1-72A23.3, PMF1-BGLAP, RP11-175P19.2, PSMB5, WASHC3, SLC35F6, NPC2, FTLP5, CTC-451P13.1, EEF1A1P19, TAPBP, RP11-234B24.6, UBB, IFITM1, PPCS,
MIF4GD, RP11-447H19.2, RANGRF, AC079834.1, PSMB6, TECR, RPL15P18, GPX1P2, RP11-120B7.1, IFI30, HDDC3, LY96, MRPS10P2, MRPL27, SIRPB2, RABEPK, NOP10, ELOB, PSMB3, YIPF3, TPI1P1, RP11-16F15.2, DECR1, RP11-490K7.1, NDUFV2P1,
CCDC167, SLC25A5P1, CREB3L4, HNRNPA1P39, DPCD, RPS3AP39, AC027612.6, NDUFS2, EIF3I, SDHAF2, ECH1, SAT2, UBE2D4, FAM114A1, RPL7P36, RPL7P59, RPL7P6, PMPCB, SAR1A, KRTCAP2, HILPDA, ANXA2P3, RPS18P13, MEA1, RPL23AP74,
CTD-2014N11.3, VPS16, NDUFA6, ECHS1, RPL3P5, CTC-260F20.3, FTH1P22, RP11-247I13.3, EIF3FP3, RPL7AP57, TEX264, CUEDC2, PDZD11, EIF4A1P4, UBXN11, HIGD2A, PKIG, RPL29P12, AC114760.1, ROMO1, CDK2AP2P1, HAX1, EEF1GP1, FGF10, RPL10,
GPR75-ASB3, RP11-114H7.1, GAPDHP71, NDUFC1, NUTF2, RPL3P9, RP11-11M20.2, TMEM230, ELP5, AC007325.1, FUNDC2, PKMP5, VPS35P1, GAPDHP1, CUTA, LYSET, SYS1, PLA2G2D, RP11-134K1.2, PSMB1, RPSAP53, DYRK4, GPX1P1, AC006445.7, TRANK1

Transcription factor: NR1H3 (nuclear receptor subfamily 1 group H member 3)
